# monosaccharide metabolic process

Organism: Aspergillus nidulans FGSC A4
Source: Gene Ontology annotations
Aspect: biological process
Evidence codes: IBA biological aspect of ancestor

The chemical reactions and pathways involving monosaccharides, the simplest carbohydrates. They are polyhydric alcohols containing either an aldehyde or a keto group and between three to ten or more carbon atoms. They form the constitutional repeating units of oligo- and polysaccharides.

Genes annotated directly (2):
- ANIA_02951 (NAD-dependent epimerase/dehydratase family protein): involved in, IBA
- ANIA_04727 (bifunctional UDP-glucose 4-epimerase/aldose 1-epimerase ugeA): involved in, IBA

Further genes annotated to more specific terms (54):
ANIA_10054, ANIA_04336, ANIA_02638, tpiA, axhA-2, ANIA_08552, ANIA_02583, ANIA_00036, ANIA_03059, ANIA_01349, ANIA_02875, ANIA_01568, abfA, ANIA_04462, ANIA_10844, ANIA_03432, hxkA, gcy1, ANIA_04957, gsdA, ANIA_04255, pgkA, ANIA_00194, xyrA, xkiA,
ANIA_05908, ANIA_03700, sec53, ANIA_02440, fbp1, ANIA_08109, axhA-1, abfC, ANIA_05123, ANIA_00774, ANIA_10550, ANIA_03184, ANIA_02180, ANIA_00388, ANIA_07995, ams1, ANIA_05843, ANIA_03112, ANIA_02666, abfB, xdhA, ANIA_06985, ANIA_06037, ANIA_00942, acuF,
gpdA, lacA, ANIA_06182, lacB

Identifier: GO:0005996
Synonyms: monosaccharide metabolism
Parent terms: is a carbohydrate metabolic process; is a small molecule metabolic process
Child terms with annotated genes: hexose metabolic process (41); pentose metabolic process (20); monosaccharide biosynthetic process (18); monosaccharide catabolic process (23)
